regulation of protein localization to plasma membrane
Homo sapiens, Gene Ontology annotations

Any process that modulates the frequency, rate or extent of protein localization to plasma membrane.

Identifier: GO:1903076
Synonyms: regulation of protein localization in plasma membrane
Parent terms: is a regulation of protein localization to cell periphery; is a regulation of protein localization to membrane
Regulates: regulates protein localization to plasma membrane
Child terms with annotated genes: regulation of Golgi to plasma membrane protein transport (13); negative regulation of protein localization to plasma membrane (31); positive regulation of protein localization to plasma membrane (66); regulation of endosome to plasma membrane protein transport (5)
Aspect: biological process
Evidence codes: IBA biological aspect of ancestor; IDA direct assay; IEA electronic annotation; IGI genetic interaction; IMP mutant phenotype; ISS sequence or structural similarity

Genes annotated directly (14):
- ACTB (actin beta): involved in, IMP (has input SLC6A2; part of regulation of norepinephrine uptake) PMID:18331289
- APPL1 (adaptor protein, phosphotyrosine interacting with PH domain and leucine zipper 1): involved in, IMP PMID:17848569
- AR (androgen receptor): acts upstream of, IDA PMID:21310825
- CDK5 (cyclin dependent kinase 5): involved in, ISS (has input GRIN2B; occurs in dendrite; occurs in hippocampal neuron); IEA
- CLN3 (CLN3 lysosomal/endosomal transmembrane protein, battenin): involved in, ISS; IEA
- GBP1 (guanylate binding protein 1): involved in, IGI with SPTBN1 (has input PTPRC; occurs in T cell) PMID:24337748
- INS (insulin): involved in, IGI with ComplexPortal:CPX-1134 (occurs in hippocampal neuron; has target start location dendrite membrane; has input INSR; has target end location neuronal cell body membrane) PMID:19188609
- LDLRAP1 (low density lipoprotein receptor adaptor protein 1): involved in, IMP PMID:12805363
- MMP14 (matrix metallopeptidase 14): involved in, IMP (has input VSIR) PMID:20666777
- SIRT6 (sirtuin 6): involved in, IDA PMID:28406396
- SPTBN1 (spectrin beta, non-erythrocytic 1): involved in, IGI with GBP1 (has input PTPRC; occurs in T cell) PMID:24337748
- VPS4A (vacuolar protein sorting 4 homolog A): involved in, IMP (has input ESCRT III complex) PMID:24878737
- ZDHHC2 (zDHHC palmitoyltransferase 2): involved in, IMP PMID:18296695
- ZDHHC7 (zDHHC palmitoyltransferase 7): involved in, IMP PMID:19001095; IEA

Genes annotated directly: involved in, IBA (5):
CAMK2G CAMK2D CAMK2B CAMK2A VTI1B

Complexes and other annotated entities (1):
- Amyloid-beta protein 42 oligomeric complex: involved in, IDA (occurs in hippocampal neuron; has target start location dendrite membrane; has input INSR; has target end location neuronal cell body membrane; causally upstream of negative regulation of dendritic spine maintenance) PMID:19188609; IGI with INS (occurs in hippocampal neuron; has target start location dendrite membrane; has input INSR; has target end location neuronal cell body membrane; causally upstream of negative regulation of dendritic spine maintenance) PMID:19188609; IGI with UniProtKB:P08413, UniProtKB:P11275, UniProtKB:P11730, UniProtKB:P15791 (occurs in hippocampal neuron; has target start location dendrite membrane; has input INSR; has target end location neuronal cell body membrane; occurs in hippocampal neuron) PMID:19188609; IGI with UniProtKB:P19139 (occurs in hippocampal neuron; has target start location dendrite membrane; has input INSR; has target end location neuronal cell body membrane; occurs in hippocampal neuron) PMID:19188609

Further genes annotated to more specific terms (94):
- ABI3 (ABI family member 3)
- ACSL3 (acyl-CoA synthetase long chain family member 3)
- AGR2 (anterior gradient 2, protein disulphide isomerase family member)
- AKAP5 (A-kinase anchoring protein 5)
- AKT1 (AKT serine/threonine kinase 1)
- ALDH7A1 (aldehyde dehydrogenase 7 family member A1)
- ANXA13 (annexin A13)
- AP2M1 (adaptor related protein complex 2 subunit mu 1)
- ARF6 (ARF GTPase 6)
- ARHGAP44 (Rho GTPase activating protein 44)
- ARHGEF16 (Rho guanine nucleotide exchange factor 16)
- ATP2B4 (ATPase plasma membrane Ca2+ transporting 4)
- ATP2C1 (ATPase secretory pathway Ca2+ transporting 1)
- BCL2L1 (BCL2 like 1)
- CIB1 (calcium and integrin binding 1)
- CLIP3 (CAP-Gly domain containing linker protein 3)
- CLTC (clathrin heavy chain)
- CNPY4 (canopy FGF signaling regulator 4)
- CNST (consortin, connexin sorting protein)
- CSK (C-terminal Src kinase)
- DAB2 (DAB adaptor protein 2)
- DDI2 (DDI proteasomal shuttling factor 2)
- DLG1 (discs large MAGUK scaffold protein 1)
- DPP10 (dipeptidyl peptidase like 10)
- DSG1 (desmoglein 1)
- EGFR (epidermal growth factor receptor)
- EPHA2 (EPH receptor A2)
- EPHA3 (EPH receptor A3)
- EPHB2 (EPH receptor B2)
- EZR (ezrin)
- GPER1 (G protein-coupled estrogen receptor 1)
- GRIPAP1 (GRIP1 associated protein 1)
- IFNG (interferon gamma)
- ITGA3 (integrin subunit alpha 3)
- ITGB1 (integrin subunit beta 1)
- KIF5B (kinesin family member 5B)
- LGALS13 (galectin 13)
- LGALS3 (galectin 3)
- LRP1 (LDL receptor related protein 1)
- LRRC15 (leucine rich repeat containing 15)
- LYPLA1 (lysophospholipase 1)
- LYPLAL1 (lysophospholipase like 1)
- MEST (mesoderm specific transcript)
- MIR223 (microRNA 223)
- MRAP (melanocortin 2 receptor accessory protein)
- MRAP2 (melanocortin 2 receptor accessory protein 2)
- NKD2 (NKD inhibitor of Wnt signaling pathway 2)
- NRXN1 (neurexin 1)
- NUMB (NUMB endocytic adaptor protein)
- PDPK1 (3-phosphoinositide dependent protein kinase 1)
- PGRMC1 (progesterone receptor membrane component 1)
- PICALM (phosphatidylinositol binding clathrin assembly protein)
- PID1 (phosphotyrosine interaction domain containing 1)
- PIK3R1 (phosphoinositide-3-kinase regulatory subunit 1)
- PKDCC (protein kinase domain containing, cytoplasmic)
- PKP1 (plakophilin 1)
- PLS1 (plastin 1)
- PPFIA1 (PPFI scaffold protein A1)
- PPP1R9B (protein phosphatase 1 regulatory subunit 9B)
- PPP2R5A (protein phosphatase 2 regulatory subunit B'alpha)
- PRKACA (protein kinase cAMP-activated catalytic subunit alpha)
- PRKCE (protein kinase C epsilon)
- PRKCH (protein kinase C eta)
- PRKCI (protein kinase C iota)
- PRNP (prion protein (Kanno blood group))
- PTPN9 (protein tyrosine phosphatase non-receptor type 9)
- RAB11A (RAB11A, member RAS oncogene family)
- RAB11FIP2 (RAB11 family interacting protein 2)
- RACK1 (receptor for activated C kinase 1)
- RAMP3 (receptor activity modifying protein 3)
- RANGRF (RAN guanine nucleotide release factor)
- RHOG (ras homolog family member G)
- RHOQ (ras homolog family member Q)
- SFN (stratifin)
- SORBS1 (sorbin and SH3 domain containing 1)
- SQSTM1 (sequestosome 1)
- STAC (SH3 and cysteine rich domain)
- STAC2 (SH3 and cysteine rich domain 2)
- STAC3 (SH3 and cysteine rich domain 3)
- STX3 (syntaxin 3)
- STX4 (syntaxin 4)
- TGFB1 (transforming growth factor beta 1)
- TMBIM1 (transmembrane BAX inhibitor motif containing 1)
- TMEM59 (transmembrane protein 59)
- TNF (tumor necrosis factor)
- TREM2 (triggering receptor expressed on myeloid cells 2)
- VAMP4 (vesicle associated membrane protein 4)
- VIL1 (villin 1)
- WNK1 (WNK lysine deficient protein kinase 1)
- WNK3 (WNK lysine deficient protein kinase 3)
- WNK4 (WNK lysine deficient protein kinase 4)
- WNT3A (Wnt family member 3A)
- ZDHHC5 (zDHHC palmitoyltransferase 5)
- ZDHHC8 (zDHHC palmitoyltransferase 8)
